Common variable immunodeficiency phenotype due to SEC61A1 deficiency
Homo sapiens, Orphanet rare diseases and associated genes

Identifier: ORPHA:697417
Parent terms: is a Common variable immunodeficiency phenotype due to germinal monogenic mutation

Associated genes (1):
- SEC61A1 (SEC61 translocon subunit alpha 1): disease-causing germline mutation(s), PMID:28782633
